Organism: Sus scrofa
Source: Gene Ontology annotations
Aspect: biological process
Evidence codes: IEA electronic annotation

Genes annotated directly (3):
- SLC15A1 (solute carrier family 15 member 1): involved in, IEA
- SLC15A2 (solute carrier family 15 member 2): involved in, IEA
- SLC15A4 (solute carrier family 15 member 4): involved in, IEA

Further genes annotated to more specific terms (10):
ABCC5, ABCB10, MGST1, ABCC1, GJA1, MFSD1, SLC25A39, ABCB9, SLC25A40, SLC15A3

GO term: oligopeptide transport
The directed movement of oligopeptides into, out of or within a cell, or between cells, by means of some agent such as a transporter or pore. Oligopeptides are molecules that contain a small number (2 to 20) of amino-acid residues connected by peptide linkages.
Identifier: GO:0006857
Parent terms: is a peptide transport; is a nitrogen compound transport
Child terms with annotated genes: oligopeptide transmembrane transport (12); dipeptide transport (4); tripeptide transport (6)
